SFTPC (Homo sapiens): relations recorded in MSigDB transcription factor motif sets

SFTPC has its expression controlled by BACH2; CUX1; DBP; FOXA1; JUN; LMO2; MYOD1; NFE2; PAX2; TCF3.